Curated Gene Ontology annotations of one organism
Evidence codes: IDA direct assay; ISS sequence or structural similarity

cutinase activity (molecular function, GO:0050525)
- CUTA (Cutinase): enables, IDA PMID:33606796; enables, ISS

extracellular region (cellular component, GO:0005576)
- CUTA: located in, ISS

Organism: Colletotrichum truncatum
